# miR-325-3p

Organism: Mus musculus
Source: TargetScan Mouse
Method: predicted from conserved seed matches in 3' UTRs; 8mer sites are usually the strongest, then 7mer-m8 and 7mer-A1

Predicted targets whose best site is 7mer-1a (824):
Zfp750, Lta, Pfdn1, Nudt14, Gna12, Col6a2, Mpc1, Cst6, Cavin1, Herc3, Arl4c, Acot13, Usf2, Rab7, Adamts3, Kat2a, Ciz1, Strn3, Pyroxd2, Fnip2, Mxra8, Foxp3, Prpf38b, Sgtb, Prickle2,
Cisd2, Hspb7, Gdap1l1, Psd4, Tbx19, Sbno1, Rasef, Suv39h1, Ctrb1, Cyp2s1, Bmp1, Dtx4, Cldn4, Nars1, Mybpc3, Fgd4, Cul3, B3gnt5, Elk3, Nup50, Sestd1, Slc16a10, Ldoc1, Marchf7, Mboat2,
Psen2, Adprs, Ube3a, Caln1, Maip1, Snd1, Trip12, D17H6S53E, Hax1, Inpp5d, Zfp804a, Ubxn10, Fndc4, Diras1, Ldlrad4, Timm50, Foxn1, Prnd, Ndrg2, Trp53, Map3k14, Rnf39, Ugt8a, Ccdc170, Tas1r1,
Trmt9b, Efemp2, Bcas3, Cyb5b, Rnf144b, Cd52, Zbtb7a, Fbxo36, Gm2a, Inka1, Lpp, Eps8, Cd248, Dus2, Ccar1, Btbd8, Pfkfb4, Osgep, Ssx2ip, Pcdh1, Pcsk2, Aldh1a2, Fiz1, Akt2, Apoa2,
Csdc2, Inha, Mlx, Luzp1, Krt83, Snx25, Ier3ip1, Pnck, Rbp1, Ro60, Gps2, Bmp7, Sez6l2, Praf2, Ube2h, Gabarapl2, Apobr, Prdx5, Tcerg1, Cdk6, Ptprt, Gfpt1, Sfxn5, Prn, Oser1,
Ago3, Map1lc3b, Otc, Galnt18, Tm6sf1, Bend4, Wnt2, Nme2, Tdrd1, Tnxb, Megf10, Mansc1, Sipa1l1, Pglyrp1, Bach1, Ube2k, Nbeal2, Maf1, Sap25, Kmt2b, Rpp25, Mroh1, Trhr, Ano8, Atp1b2,
Clec16a, Padi2, Nasp, Plk2, Ctsf, Stx17, Tagap1, Ctsb, Prss36, Sema3b, Uggt1, Ankrd28, Laptm5, Apoc4, Tssk6, Fut9, Nme1-nme2, Ednrb, Aggf1, Arhgap5, Defb25, Hoxb9, Dclk2, Fat1, Ric8b,
Cabp2, Actn2, Cyp2d22, Dnajc17, Zftraf1, Calm3, Atg14, Ric3, Zranb1, Luc7l3, Traf4, Afap1l1, Cnn1, Elf3, Fkbp1a, Trip11, Tbc1d19, Rpl36a, Ndrg1, Ppp1r3b, Arnt2, Trpm7, Cryaa, Zfp24, Entpd7,
Mbtps2, Fgf16, Bax, Tdg, Glrx2, Tpd52, Prdm16, Sntg2, Pvalb, Hcrt, Zfp580, Kif17, Bcat1, Hnrnpa3, Klf10, Itgav, Plekhf2, Tom1l2, Sgcb, Arhgef18, Daam1, Ptpn5, Maf, Orc3, Prr5l,
Tmem9b, Slc52a2, Dtx2, Raly, Fto, Dnaaf9, Gask1a, Slc35a1, Pold4, Ago2, Mrnip, Lin37, Tmf1, Ikzf5, Wnk4, Zfp516, Fat2, Fgfr2, B3galt4, Cdc42bpg, Pik3r3, Lgi3, E4f1, Nutf2, Ppp1r13b,
Slc6a8, Irx2, Cd2ap, Cbln1, Trim23, Relb, Rab1a, Cyyr1, Myo1d, Got2, 4930571K23Rik, Stt3b, Suox, Thoc1, Mapk11, 4933411K16Rik, Fstl4, 1700020L24Rik, Map3k20, Ppp1r9a, Strbp, H2aj, Mrps18b, Ptp4a3, Mn1,
Rab33b, Ddi2, Kidins220, Txn2, Htr4, Scyl1, Eml3, Rdx, Yif1b, Upf1, Armcx4, Dpagt1, Pglyrp2, Efr3a, Ankrd46, Ptgfrn, Kif2c, Kazald1, Usp28, Ipo7, Insyn2b, Epx, Pradc1, 1700088E04Rik, Atp10a,
Zfp326, Slc27a4, Cpa4, Agtpbp1, Impa2, Agpat3, Trpv6, Lurap1l, Ganab, Gpr37l1, Isyna1, Fbxo41, Spidr, Acot9, Otud7a, Elane, Il1r1, Ube2z, Hnrnpu, Imp3, Kcnk5, Agap3, C2cd5, Rcvrn, Cbll1,
Zc3h15, Eif2b2, Ywhaq, Cmpk1, Clip2, Prob1, Gpx5, Kcnip2, Ptpn14, Ddx5, Samd12, Il1rn, Yy1, Psmd11, Dock11, Sft2d2, S1pr2, Ylpm1, Serp1, Numbl, Tagap, Ddb2, Slc6a17, Rap1gap2, Timm17a,
Mpped1, Maml1, Pex3, Ankrd12, Wnt8a, Psenen, Slc22a3, Dnlz, Atf1, Arl4a, Map1a, Aqp12, Mboat7, Mrpl24, Lrtm2, H2-Aa, Tra2b, Dcn, Mlxip, Marchf8, Atp5pb, Mical3, Cox7a2, Rgs9bp, Mrps30,
Ccnd2, Scrn1, Yeats2, Swt1, Arhgef4, Mta3, Dmrt2, Yaf2, Lrrc20, Notch1, Lratd2, Phldb1, Adam12, Zbtb48, Zdhhc3, Tmem170b, Hoxc10, Cnih4, Pelp1, Cav3, Fen1, Txnl1, Lsm12, Otud5, Cox10,
Wnt7b, Timp2, Abcf2, Dcdc2a, Cald1, Osbpl7, Golga3, Chn1, Trim46, Hnrnpc, Ism2, Usp36, Adgrl1, Get4, Asprv1, Abtb2, BC051019, Gpr153, Ift20, Tbc1d4, Wfdc3, Gramd2b, Cdc37l1, Tnik, Nln,
Acta2, Irf3, Plcb3, Flcn, Ssbp2, Snai2, Hid1, Nherf2, Pspn, Abtb1, Fhip2b, Csrnp1, Hars1, Uba7, Kdm4a, Ebf4, Gpr26, Pwwp2a, Stac, Pacrg, Dgkg, Spata21, Cfp, Ap2s1, Rpl5,
Grp, Dpp8, Ybx3, Ccdc167, Csrp3, Dcaf8, Kcnk12, Gramd1a, Otud7b, Itga5, Fgg, Prkcsh, Cxcl12, Set, Lrrc15, Prkaca, Synpo, Rfxank, Wfdc2, Nipal1, Atp6v1c2, Zfp618, Zfp281, Zfp219, Tmem258,
Pdk3, Vcl, Prdm2, Tpm2, Myh9, Ggcx, Atp9a, Pard3, Chst10, B4galt5, Cul1, Xrra1, Ero1a, Lamtor5, Fyn, Mycbp, Smurf1, Grb7, Tspan33, Krt4, Reep2, Pgrmc2, Xpo7, Apba1, Cgref1,
Fosb, Rb1cc1, Vcpip1, Bpifb6, Prmt1, Csgalnact2, Zbtb1, Aqp6, Tdrd9, Klf15, Masp1, Serpinb1a, Ltbp3, Slc4a1, Txn1, Med27, Slc16a3, Rasl11b, Hdx, Phex, Nab1, Syngr3, Cplx1, Rapgef6, Adam23,
Nav2, 4930503L19Rik, Senp2, Perm1, Ech1, Lmf2, Poc1b, S100a6, Atp5mf, Nkiras2, Kprp, Arid5a, Sphk2, Mmgt1, Kcnh5, Pla2g15, Dcaf11, Myo1b, Polh, Dcun1d1, Gucy1b1, Plekho2, Nupr1, Krt86, Psme1,
Garin1a, Naa10, Gucy2d, Cdc42bpa, Smg6, Rps27, Zmat4, Acox2, Vwa5b2, Mepce, Cdc42ep3, Kif3c, Cxadr, Cirsr, Cul4b, Zc2hc1a, Fbxo28, Gng5, Gchfr, Zmat2, Mdk, Etnk1, Kcna2, Calcoco2, Snx30,
Cavin3, Cysrt1, Myo16, Crem, Tax1bp3, Upk1a, Rftn1, Aqp5, Clec1b, Aldoa, Paip1, Fmod, Sdr39u1, Dnajc4, Smarca5, Twist1, Kctd1, Ccnt2, Gip, Cimap1d, Kctd4, St3gal3, Ssbp3, Myo10, Vsig8,
Nsf, Pepd, Fibin, Zc3h3, Alx4, Rufy1, Mustn1, Rmnd5a, Glrx3, Fundc1, Cdc37, Lamb3, Aplp1, Nudcd3, Map3k3, Rusc1, Stat5b, Nkpd1, Krt81, Krt36, Pskh1, Fam81a, Rwdd4a, Otud3, Grik4,
Klhl17, Slc8a1, Ptchd4, Txndc5, Slc30a4, Nrg1, Clu, Plrg1, Fbxo22, Heg1, Itprid2, Grsf1, Smim3, P3h3, Alkbh5, Cmc2, Rspo3, 0610030E20Rik, Gjb3, BC016579, Col8a2, Zdhhc14, Hectd4, Psmc1, Lratd1,
Cdc42ep2, Pias2, Hspa5, Ppfia4, Czib, Mims2, Mrps18c, Ndufa3, Ighe, Ksr2, Prpf6, Rnasek, Col19a1, Wwp2, Elfn2, Fcer1g, Psmb8, H3f3b, Ptp4a2, Hadha, Slc17a7, Micall1, Cd2bp2, Zdhhc1, Camk1d,
Bend7, 4933415A04Rik, Vkorc1, Npc1, Serpinf1, Ttll6, Tmem33, Msn, Zfp385a, Vamp2, Stx16, Omp, Psmd3, Gfra2, Bclaf1, Mdp1, Gpr83, Fdx2, Git2, Neurod2, Ak8, Zfyve26, Rpl12, Pacs2, Vwf,
Ctnnbip1, Mtpap, Sp1, Tspan15, Asxl2, Usp30, Ggn, Zmym4, Kcnk4, 2810408A11Rik, Gab2, Sgcg, Sec23a, Scaf8, Cdca7l, Otop2, Blzf1, Otp, Necab3, Micos13, Ttc36, Cnbp, Ppcs, Slc43a2, Atp5po,
Morn2, Ctc1, Lhb, Fam20c, Cd3d, Golga7b, Ogg1, Stau1, 2300002M23Rik, Plin4, Dedd2, Rpl28, Desi1, Ibtk, Plekha6, Orc4, Krtap19-5, Pja2, Pxn, Lmod3, Nr1h4, Iglon5, Hspb6, Slx4, Ccdc3,
Ccdc124, Prss57, Shc3, Asah1, Gdi1, Alpk3, Hgfac, Npm2, Krt34, Wdfy1, Glis2, Plxdc2, Asb13, Srbd1, Sorl1, Krt1, Mbd2, Deup1, Tent5b, Camk2n1, Slc25a34, Slc12a5, Spmap2l, Hoxb1, Stk11,
G3bp1, Rflnb, Tmed9, Spryd3, 4921536K21Rik, Ptpn1, Pdcd6, Pdia3, Fkbp4, Atg13, Asph, Ap2m1, Fthl17a, Neurl4, Uqcrq, Tut1, Ccdc47, Ccdc160, Ppp6r2, Efcab11, Braf, Nfe2, Dnajc5, Stk40, Ppp2r2c,
Dda1, Asb2, Gprc5a, Sc5d, Odad3, Ggt1, Ikzf2, Mpp1, Cyp46a1, Pmepa1, Rfx1, Shisa9, Eef1a2, Slc16a6, G6pc3, Tln1, Flvcr2, Trim36, Supt4a, Ptrh2, Phf10, Sp4, Thy1, Prkar2b

Predicted targets whose best site is 7mer-m8 (86):
Atl1, Atpsckmt, Atxn7l3b, Bltp3a, Camta1, Carnmt1, Cask, Cavin2, Ccdc171, Cdk12, Chchd3, Clvs2, Col4a4, Coq10b, Crb2, Crp, Cux1, Cyp7b1, D430041D05Rik, Dll4, Dmrt1, Drgx, Dtd2, Dynlt5, Dyrk2,
Efl1, Elf2, Erich3, Esrrg, Evi2, Evi2b, Fam114a1, Fbxo11, Fbxo3, Gm10797, Gm9938, Helz, Hif1a, Ift122, Igf1, Irs1, Kdm7a, Leap2, Lingo1, Macir, Mafk, Naa15, Nr3c2, Nsun4, Nuak2,
Pappa, Pcdhb7, Phlpp2, Ppargc1a, Ppm1d, Ppp3r1, Prex2, Pten, Ptpn9, Purb, Rbm27, Rgs1, Rnf111, Rnf150, Rpgrip1l, Rufy2, Sh2d4b, Slc24a2, Slc24a4, Slc5a8, Smurf2, Sptb, Srsf1, Syncrip, Tbc1d15,
Tmem184a, Tnp1, Traf7, Tsg101, Ubtd2, Ubxn7, Usp14, Vstm2b, Zfp397, Zfp652, Zscan29

Predicted targets whose best site is 8mer (1208):
Pnma3, C1qtnf3, Gm17641, Hexa, Fhl3, Bik, Creb3l3, She, Clec4d, Ubxn8, Tg, Ankrd34b, Serpinb3c, Msl2, Gabra6, Ugt1a9, Krtap22-2, Cstdc4, Ctxn2, Arhgef6, Gdf11, Crispld2, Tmem185a, Sec24a, Idh3b,
Loricrin, Prrt4, Rin1, Tmem260, 1700034J05Rik, Shroom4, P2ry1, Mlana, Cox6c, Hpgd, Cftr, Gnpnat1, Ncoa7, Zfp385b, Lrrc7, Nop53, Ces4a, Fdps, Gucy1a2, Cacna1f, Prss1l, Poldip2, Haao, Prss2, Tbl2,
Cfap74, Ociad2, Rtl5, Ubn1, Usp47, Trappc3, Rbm42, Stil, Psmb4, Slain2, Gjb4, Ntsr1, Slc22a17, D630045J12Rik, Haus5, Sptssb, Polr2c, Itpripl2, Ugt1a1, Atp11c, Mup10, Acap2, Cabyr, Pphln1-ps1, Il22ra2,
Spock3, Ola1, Sh3bgrl, Armcx6, Prr16, Sec24d, Tefm, Epb41l1, Cdh22, Mup14, Setdb1, Kmt5b, Adamts12, Zfp335, Dab2, Cdkn1a, Sema6b, Tspan12, Gnai1, Aoah, Ndor1, Epop, Adnp, Tusc2, Tmem52b,
Cenpx, Kcnd1, Zpld2, Emb, Emc4, Ppp1r21, Kif20b, Fezf2, Pnkd, Sycp3, Ppid, Lamb1, Cnnm1, Phyhip, Fga, Calcrl, Abhd13, Parp8, Frmd4b, Ca8, Prlr, Irx5, Flrt3, Rpl3l, Pkp1,
Nphs2, Cenpb, Cd86, Poli, Eln, Rhog, Lpo, Palld, Rmp64, Vma12, Csn2, Stxbp5l, Tbccd1, Zbtb20, Elf4, Cdin1, Fgfr1, Hcar2, Rdh5, Cadps, Fmr1, Prtn3, Pnpt1, Krt24, Lsamp,
Foxf1, Opcml, Satb1, Mylk4, Vezf1, Emx2, Enc1, Klk11, Tmem115, Rabep2, Nicol1, Pax3, Phb1, Gmpr, Zxdb, Prkn, Krtap4-16, Tsc22d3, Atxn10, Cyb5d1, Atp1b4, Impact, Adarb2, Sct, Cldn3,
Fer1l4, Tpd52l2, Defb48, Supt5, Dennd2b, 5430401F13Rik, Rbfox1, Crip2, Pdcd10, Scpep1, Slc10a3, Tmed1, Angptl3, Gpr37, Armcx1, Fbxl17, Adgrb1, Epb41, Mup7, Zfp423, Chpf2, Cecr2, Rfx3, Nkg7, Top1,
Sptan1, Apobec2, Mastl, Dgat1, Hoxa2, Gsk3a, Coq8a, Cenpu, Fbxl22, Sbds, Ehmt2, Tuba1c, Dr1, Tmem234, Katnip, Plaat1, Wdr26, Ap2b1, Upf3b, Wdr27, Spink8, 1110002L01Rik, Clip3, Arhgef28, Hyou1,
Ap1s3, Lrp3, Adcy4, Zfp341, Sox11, Ccnt1, Gm5627, Nf1, Foxo4, Gnb4, Try4, Mup4, Micall2, 2610528J11Rik, Ythdf3, Sh3glb1, Fam25a, Ubtd1, Stc2, B430305J03Rik, Slc12a4, Slc25a16, Lpgat1, Tesk1, Spocd1,
Ufc1, Vgll3, Serpinb3a, Cpvl, Gnao1, Anapc5, Ube2e3, Gpd2, Papss1, Ugt1a10, Plekhm3, Mas1, Amd2, Slc12a2, Krt10, Vcf1, Acvrl1, Erbb4, Ptprm, Rnf130, Krt87, Krt15, Ythdf2, Ubqlnl, Mbtps1,
Gng4, Rbm12, Hnrnpa2b1, Adcyap1r1, Tmt1a, Hltf, Mafg, Gtf3c2, Irf2bp1, Trim38, Slc36a1, Plxdc1, Ccdc88a, Unc13a, Arhgef17, Ube2d3, Mup6, Ada, Faxc, Cdh9, Nrg3, Ecel1, Sox3, S100a4, Lck,
Ahctf1, Kpna4, Arl8b, Muc15, Atp11b, Adcy8, Eif2b3, Zfp696, Ssna1, Eya4, Pcca, Naglu, Coq10a, Gprasp1, Senp3, Ankrd22, Naxe, Kcmf1, Krt71, Pax9, Il1rap, Gramd1c, Lgals1, Tmem205, Ipo5,
Tfr2, Gucd1, Nkx6-2, Cep55, Fabp3, Klhdc10, Myorg, Prr19, Cfap418, Rassf7, Tubb5, Gm8439, Stk33, Capn6, Pcx, Jmjd7, Ppp1r27, Tmem120b, Herpud1, Ccdc77, Amd1, Cmtm4, Lnpk, Akap11, Rasgef1a,
Nedd8, Ubap2l, Pacsin2, Pde1b, N4bp1, Ssr4, Kctd2, Ifitm2, Usp33, Casz1, Spcs2, Myl7, Spock1, Th, Tent5c, Rgs8, Kcnk1, Mup20, Trib2, Mllt3, Trpv4, Galt, Caap1, Trp53bp1, Arid3b,
Cbx3, Xiap, Carhsp1, Zhx2, Mbd3, Ifitm6, Nr5a2, Kitl, Trpm6, Ift27, Mfap4, Calm1, Trak1, Chp1, Spink6, Igflr1, Islr2, Sytl3, Coch, S100a10, Lrrtm4, Bcorl1, Tbx3, Pirt, Myh10,
Mycbpap, Ppp4r2, Gm12353, Ptk7, Plekhh1, Smim17, Grem2, E2f3, Stfa2, Map3k4, Enox1, Tmem201, Myoz1, Lrrc56, Bpifb4, Elmo2, Drc5, Adam28, Crkl, Tacc2, Ces2e, Pdgfra, Plec, Npy4r, Aqp2,
Armcx2, Iqub, Tex261, Hook1, Zkscan1, Khdrbs1, Hecw1, Ccdc117, Psmc4, Ermn, Cd151, Cdkn1b, Cntn1, Prps2, Samd5, Ncbp2, Pik3r1, Mindy2, Rtn4, Agxt, Cdk5r1, Akt1, Cgnl1, Rc3h1, Tmco2,
Capg, Hnrnpr, Arl6, Mpv17l2, Sytl4, Peg10, Pax8, Hgd, Ift74, Panx2, Trim44, Mdga1, Kcnj11, Ube2e2, Tial1, Cblb, Lama4, Mmp16, Zfp292, Hps1, Plod3, Wdr47, Nova1, Gsg1l, Gpr3,
Papolb, St8sia2, Ppfia2, Fbxl20, Armcx3, Olfm5, Gc, Sfmbt2, Ntsr2, Whrn, Oxsr1, Commd10, H1f8, Phactr2, Nrep, Ddit4l, Stk24, Col5a1, Tpbg, Clca3a2, Clmp, Gsk3b, Ky, F9, Vsig10l,
Cep57, Vipr2, Xrn1, Sfxn3, Galnt14, Csta1, Baiap2, Eif4g2, Sla, Zfp768, Coq3, Ripk3, Tcf12, Nrcam, Pnisr, Luzp2, Sh2d6, Myf5, Hapln4, Mup12, Nup160, Aipl1, Emilin2, Eeig2, Krt13,
Zfp36l1, Pdik1l, Lpar5, Ppfia1, Hepacam, Eda2r, Garem1, Vat1, Nefm, Spag11a, Arfgef1, Phf6, F2r, Lrig2, Dync1li2, Mycbp2, Foxn4, Ccndbp1, Smyd5, Usp16, Hnrnpa1, Bora, Get3, Gabarap, Spinkl,
Rsbn1l, Rlim, Rai1, Ace2, Prdx4, Dhx15, Tbx22, Paqr4, Cryba2, Dcaf10, Dennd1c, Prdx2, Lancl1, Fap, Dbt, P3h4, Inppl1, Mup13, Mphosph9, Clec4g, Kcnj15, Cep350, Marf1, Prima1, Rbms3,
Arl13b, Mcl1, Atxn7, Dars1, Slc38a2, Serf2, Cldn2, Usp46, Arhgef15, Gm5069, Ugt1a5, Sstr3, Srf, Prelid1, Cldn1, Amfr, Chrna9, Bckdhb, Slc25a53, H2bw2, Hdgfl3, Tm4sf19, Ctcfl, Trim26, Abca2,
Chi3l1, Cdsn, Rbm46, Endod1, St6galnac2, Skp1, Rbms1, Inava, Cacybp, Ash2l, Fam217a, Pds5b, Adra2b, Mlst8, Cox6a2, Krt78, Adam17, Mup3, Syngr1, Pou3f4, Ldb1, Hnrnpul1, Slc39a8, Rasal3, Lrrc19,
Mtx3, Pdp1, Ano3, Nkap, Ube2g1, Pef1, Lrrc3, Ywhaz, Uqcrc2, Klhl23, Tmem170, Ifitm3, Tcf24, Mmut, Hcn4, Mymx, Slc6a7, Nfia, Thsd1, Sf1, Prmt8, Fgfr1op2, Cers3, Eya2, Cdc16,
Uck1, Cox7a1, Dlgap2, Qars1, Atp1a2, Cyp3a13, Caprin2, Mup15, Tnks, Mbnl1, Septin2, Glra2, Ppp3ca, Samm50, Ngp, Trim47, Hnrnpl, Krt84, Vim, Slc39a11, Sesn1, Stk25, Sun1, Fate1, Cyb561,
Serpina9, Spag6l, Gbe1, Ppm1a, Stag3, Il23a, Slc7a6, Ank, Twf1, Chmp5, Matr3, Scn3b, Fam120b, Ggps1, Snai1, Prodh, Gpr137, Adora1, Ppp2r2d, Cercam, Mup17, Gspt1, Zfp654, Pcif1, Slc13a4,
Gas2, Sap30l, Stab2, Ccdc34, Glp1r, Fbxw11, Foxk2, Msln, Mup18, Btaf1, Exoc5, Aip, Kcng3, Aloxe3, Krtap10-4, Rdh10, Larp1b, Mup16, Snn, Mdga2, Ephx2, Cdc42bpb, Med16, Cstf2, Tspan17,
Csn1s1, Rhox1, Krt76, Lypd3, Tprn, Slc22a8, Postn, Crybb3, Gja6, Virma, Mipol1, Rtl3, Gkn1, Edar, Cimip6, Rassf6, Pi15, Dcakd, Eqtn, Eif4a2, Npw, Jmjd8, Pou2af1, Tapt1, Niban2,
Hipk1, Gpr150, AI593442, Ptpn2, Mef2d, Nynrin, Sytl1, Mrps25, Ptgdr, Ehmt1, Slc6a21, Ugt1a6a, Lrriq1, Celf2, Mypop, Cxcr3, Gm15557, Ces2c, Tmprss7, Nudt21, Igsf11, Csrp1, Polr3d, Tstd2, Gapdhrt,
Ttc3, Cdc42se2, Parm1, Mapkbp1, Ripk4, Gm26596, Urah, Fam13a, Rasa1, Htr6, Arfgap3, Rab3c, AI837181, Sms, Myl1, Hirip3, Sulf2, Elavl1, Srebf2, Cmtr1, Rps17, Wdr81, Rab35, Fcrl2, Rimbp2,
Unc119, Cacng7, F12, Usp10, Acadm, Srsf6, Tfap2b, Hhip, Clspn, Tril, Bbc3, Sntg1, Appbp2, Borcs8, Etv6, Gpat4, Pcmtd2, Gprasp2, Tspan3, Zcchc12, Cnot9, Samd14, Ctbp2, Pdgfd, Syce3,
Nav1, Zfp318, Rpap2, Fam241b, Baz2b, Mgat5, Scgb1c1, Gfm2, Clstn1, D630023F18Rik, Slc45a4, Zbtb47, Slc1a2, Trp63, Ptbp2, Phf14, Pkm, Cma1, Nfil3, Lhpp, Nadk, St6galnac5, BC051076, Caskin1, Tgm2,
Krtap11-1, Grifin, Samd9l, Commd2, Ace3, Cdh18, Nicn1, Magt1, Mrps16, Nucb2, Ak2, Kics2, Mlxipl, Kcnn3, Uqcc2, Fzd8, Oc90, Pcsk9, Abhd8, Lima1, Flywch1, Ap3b2, Snrpf, Krtap2-20, Nacad,
Cntnap2, Akap6, Slc23a1, Arhgap1, Cat, Nrsn2, Tram2, Ctsh, Col12a1, Zfyve27, Tppp3, Ccng1, Msrb1, Kcnq3, Abca5, Ranbp6, Fjx1, Aak1, Lipa, F2, Ddx31, Mogat2, Rnasel, Defb36, Cyp2d26,
Cracd, Otog, Kxd1, Dok4, Ampd3, Gfra4, Esm1, Gpr25, Nrip3, Usp1, Phb2, Rbl2, 1700003F12Rik, Tsc22d1, Bex3, Amer2, Kntc1, G6pc2, Synj2bp, Ugt1a6b, Nup153, Cntln, Tigd2, Kcnip1, Cds2,
Zfp575, Cdh7, Spindoc, Mef2c, Pak1, Sfn, Mup5, Krt23, Atg2a, Steap2, Ufm1, Zfp574, Eme1, Fam227b, Lbp, Pld6, Jun, Zfp385c, Rptn, Clca3a1, Kcnj9, Serpinb8, Nlrc5, Cnppd1, Gxylt1,
Klhl13, Cdc25b, Gpr155, Gphb5, Mcpt2, Elac1, Dpp4, Arpc5l, Stfa3, Fam8a1, Fkbp3, Prss22, Stfa2l1, Lnx1, Tmem120a, Usp48, Srsf7, Izumo1r, Oit3, Sppl2a, Stradb, Tbcc, Krt25, Nkx2-3, Jagn1,
Igf1r, Pggt1b, Rab6b, Efemp1, Morn1, Snapc2, Fam168b, Cops8, Gm14569, Kpna1, Ndufaf7, Lhx3, Tmprss11d, Dmd, Mzf1, Cep83, Fabp9, Padi1, Efna4, Ugt1a8, Kcna6, Igf2r, Ucp1, Cutc, Nat8l,
Akr1a1, Vsig1, Pik3r6, Prkab1, Cst5, Plau, Abca13, Sack1c, Mup1, Clxn, H2az1, Otof, Igll1, Ankhd1, Kcnh1, Trex2, Krt79, Krt27, Ifit1bl1, A730013G03Rik, Gulp1, Prrx1, Ugt1a7c, Cabs1, Sra1,
Igbp1b, Satb2, Ehd4, Pogz, Golim4, Fbxo2, S1pr1, Zswim1, Slc25a46, Art3, Apoa4, Ap3m1, Ccm2l, Rlf, Diaph2, Srl, Arfgef2, Miox, Robo1, Slitrk4, Pspc1, Slc36a4, Gm47854, Polb, D1Pas1,
Krtap8-1, F930015N05Rik, Large1, Vav3, Tmem220, Nfic, Cdca8, Cited2, Cxcl13, Kcnn1, Nvl, Elavl2, Utp3, Gtf2a2, Doc2a, Gng14, Or5w1b, Pdrg1, Gli3, Ca10, Gapvd1, Spata17, Lig1, Ssc4d, Ntf3,
Gabbr1, Prodh2, Slc4a5, Serpina16, Slc17a6, Tcea1, Adat2, Vapb, Aplp2, Acp5, Gsdmd, Sesn3, Vps37d, Csf1r, Foxf2, Csta2, Zfp661, Scnn1a, C1qtnf7, Rell2, B3gnt7, Cystm1, Pacs1, Tmem81, Impdh2,
Abcb9, Adarb1, Gm4540, Nrf1, Kat7, Nckap5, Ehbp1, Khdrbs2, Mup8, Krtap6-2, Esyt2, Elof1, Pear1, Tubb4a, Pla2g12b, Akap12, C1qb, Slc1a1, Isoc1, Fcer1a, Gabrg2, Mup2, Adcy6, Afap1, Dvl3,
Top6bl, Gm12117, Prss1, Slc39a4, Dnmt3a, Psmd8, Frmd6, Arrb2, Clec4f, Entrep3, Sidt2, Gdap1, Trim54, Angpt1, Lhfpl1, Crat, Actr10, Prm1, Ddx6, Ankrd50, Ahsa2, Gja1, Anp32a, Mup11, Mapk8ip2,
Stk11ip, Usp15, Lrrc25, Arhgef9, Ncdn, Efs, Mark4, Prmt2, Syt1, Ifitm1, Trpm3, Krtap6-1, Baalc, Ugt1a2, Otub1, Mga, Dennd1a, Radil, Gm12689, Rps27l, Ppm1f, Pcsk1n, Ppip5k1, Esx1, Kcnf1,
Lmtk2, Gm6619, Atp6v1g2, Rragc, Morf4l1, Gapdh, Bmp2k, Dusp2, Klhl28, Krt19, Osgin2, Rap1b, Penk, Inpp1, Nhlrc4, Styk1, Prss35, Gkap1, Negr1, Wnt6, Rbm33, Golt1b, Mup9, Phkb, Abca12,
Hand2, Hipk4, Dcun1d5, Josd2, Lmcd1, Slc2a9, Runx2, Tdrd3
